sulfur compound biosynthetic process
Homo sapiens, Harmonizome dataset GO Biological Process Annotations 2025

The chemical reactions and pathways resulting in the formation of compounds that contain sulfur, such as the amino acids methionine and cysteine or the tripeptide glutathione. (Gene Ontology, GO_0044272)

Link: http://amigo.geneontology.org/amigo/term/GO:0044272
Set type: biological process
Association: gene-biological process associations from curated gene annotations
Measurement: association by literature curation

Genes (57):
- ACOT7 (acyl-CoA thioesterase 7)
- AKR1A1 (aldo-keto reductase family 1 member A1)
- B3GALT6 (beta-1,3-galactosyltransferase 6)
- B3GAT1 (beta-1,3-glucuronyltransferase 1)
- B3GAT2 (beta-1,3-glucuronyltransferase 2)
- B3GAT3 (beta-1,3-glucuronyltransferase 3)
- CDO1 (cysteine dioxygenase type 1)
- CHAC1 (ChaC glutathione specific gamma-glutamylcyclotransferase 1)
- CHAC2 (ChaC glutathione specific gamma-glutamylcyclotransferase 2)
- COASY (Coenzyme A synthase)
- CSGALNACT1 (chondroitin sulfate N-acetylgalactosaminyltransferase 1)
- CSGALNACT2 (chondroitin sulfate N-acetylgalactosaminyltransferase 2)
- DCAKD (dephospho-CoA kinase domain containing)
- EXT1 (exostosin glycosyltransferase 1)
- EXT2 (exostosin glycosyltransferase 2)
- EXTL1 (exostosin like glycosyltransferase 1)
- EXTL3 (exostosin like glycosyltransferase 3)
- GCLC (glutamate-cysteine ligase catalytic subunit)
- GCLM (glutamate-cysteine ligase modifier subunit)
- GGT1 (gamma-glutamyltransferase 1)
- GGT5 (gamma-glutamyltransferase 5)
- GGT6 (gamma-glutamyltransferase 6)
- GGT7 (gamma-glutamyltransferase 7)
- GGTA1 (glycoprotein alpha-galactosyltransferase 1 (inactive))
- GGTLC1 (gamma-glutamyltransferase light chain 1)
- GGTLC2 (gamma-glutamyltransferase light chain 2)
- GGTLC3 (gamma-glutamyltransferase light chain family member 3)
- GLCE (glucuronic acid epimerase)
- GSTA1 (glutathione S-transferase alpha 1)
- GSTM1 (glutathione S-transferase mu 1)
- GSTP1 (glutathione S-transferase pi 1)
- HAGH (hydroxyacylglutathione hydrolase)
- HS3ST3B1 (heparan sulfate-glucosamine 3-sulfotransferase 3B1)
- LIAS (lipoic acid synthetase)
- LOC102724560 (cystathionine beta-synthase like)
- MAT1A (methionine adenosyltransferase 1A)
- MAT2A (methionine adenosyltransferase 2A)
- MAT2B (methionine adenosyltransferase 2 non-catalytic beta subunit)
- METTL16 (methyltransferase 16, RNA N6-adenosine)
- MGST2 (microsomal glutathione S-transferase 2)
- MPST (mercaptopyruvate sulfurtransferase)
- NDST3 (N-deacetylase and N-sulfotransferase 3)
- PANK1 (pantothenate kinase 1)
- PANK2 (pantothenate kinase 2)
- PANK3 (pantothenate kinase 3)
- PANK4 (pantothenate kinase 4 (inactive))
- PAPSS1 (3'-phosphoadenosine 5'-phosphosulfate synthase 1)
- PAPSS2 (3'-phosphoadenosine 5'-phosphosulfate synthase 2)
- PPCDC (phosphopantothenoylcysteine decarboxylase)
- PPCS (phosphopantothenoylcysteine synthetase)
- PXYLP1 (2-phosphoxylose phosphatase 1)
- SLC35D2 (solute carrier family 35 member D2)
- SOAT1 (sterol O-acyltransferase 1)
- UGDH (UDP-glucose 6-dehydrogenase)
- VSIG2 (V-set and immunoglobulin domain containing 2)
- XYLT1 (xylosyltransferase 1)
- XYLT2 (xylosyltransferase 2)
